Organism: Canis lupus familiaris
Source: Gene Ontology annotations
Aspect: molecular function
Evidence codes: IBA biological aspect of ancestor; IEA electronic annotation

Genes annotated directly (1):
- AGL: enables, IEA; IBA

GO term: 4-alpha-glucanotransferase activity
Catalysis of the transfer of a segment of a (1->4)-alpha-D-glucan to a new 4-position in an acceptor, which may be glucose or (1->4)-alpha-D-glucan.
Identifier: GO:0004134
Parent terms: is a hexosyltransferase activity
